GO term: positive regulation of hormone secretion
Species: Bos taurus
Database: Gene Ontology annotations
Description: Any process that activates or increases the frequency, rate or extent of the regulated release of a hormone from a cell.
Identifier: GO:0046887
Synonyms: up regulation of hormone secretion; up-regulation of hormone secretion; upregulation of hormone secretion
Parent terms: is a positive regulation of cell communication; is a positive regulation of signaling; is a regulation of hormone secretion; is a positive regulation of secretion by cell
Regulates: positively regulates hormone secretion
Child terms with annotated genes: positive regulation of gonadotropin secretion (2); positive regulation of adiponectin secretion (1); positive regulation of peptide hormone secretion (36); positive regulation of histamine secretion by mast cell (2); positive regulation of steroid hormone secretion (6); positive regulation of androstenedione secretion (1); positive regulation of testosterone secretion (1)
Aspect: biological process
Evidence codes: IBA biological aspect of ancestor; IEA electronic annotation

Genes annotated directly (2):
- EDN1 (endothelin 1): involved in, IEA
- NMB (neuromedin B): involved in, IBA

Further genes annotated to more specific terms (47):
RFX6, INS, UCN3, GPER1, TRPM5, CRH, SELENOT, GCK, PDX1, CACNA2D1, SPP1, NLGN2, CACNG4, FGG, INHBB, MLXIPL, GHRH, C1QTNF3, GPLD1, NR1H4, GNAQ, TNFSF11, CRHR1, EFNA5, CYP19A1,
GALR1, NKX3-1, NNAT, VAMP8, ADCY8, GH1, ADCYAP1, PPP3CB, MCU, CSN1S1, PLA2G3, SCT, GCG, BAIAP3, BLK, NEUROD1, RAC1, GHRL, GRP, ABCC8, IRS2, TFR2
